Organism: Homo sapiens
Source: Harmonizome dataset DGIdb Drug Targets 2026
Set type: drug
Association: protein-drug associations by data aggregation and curation
Measurement: association by data aggregation

Genes (13):
RORC, HTT, MAPK1, HPGD, ESR1, KCNH2, ALDH1A1, HSD17B10, GMNN, VDR, EHMT2, CYP3A4, AR

Gene set: CAPTAN
A dicarboximide that is 3a,4,7,7a-tetrahydrophthalimide in which the hydrogen attached to the nitrogen is replaced by a trichloromethyl group. A non-systemic fungicide introduced in the 1950s, it is widely used for the control of fungal diseases in fruits, vegetables, and ornamental crops. (Chemical Entities of Biological Interest Ontology, CHEBI_34608)
Link: https://dgidb.org/results?searchType=drug&searchTerms=CAPTAN
